Organism: Homo sapiens
Source: ChEA3, GTEx co-expression library
Content: the 300 genes whose expression follows the factor's most closely across GTEx samples

Co-expressed genes (300):
ZNF606, ABCA11P, MTERF4, ZNF419, ZNF551, AFG3L1P, ZNF140, ZNF585B, ZNF182, ZNF7, ZNF594, KMT5B, ZNF814, ZNF418, ZNF549, RAD51-AS1, ZNF226, ZNF502, ZNF596, ZNF334, ZIK1, ZNF671, TMEM147-AS1, ZNF776, ZNF789,
ZNF441, SPG7, ZNF175, ZNF605, OSGEP, TIGD1, CIRBP, ZNF875, GOLGA8A, HNRNPA1L2, ZNF682, ZNF211, RBM45, EPM2AIP1, PSMA3-AS1, THUMPD3-AS1, ZNF23, CCDC57, ZNF302, ZNF195, DDX56, MRPS25, TUBGCP6, ZNF274, RIC3,
PATZ1, C10orf95-AS1, ZNF547, NR2C1, SYNE4, ZNF197, ZNF251, RBM26, DDX17, TRMT9B, RBM39, GOLGA8B, ZNF528, KIN, ZNF253, CEP95, MLH3, THEM4, CCNL2, KCNC3, SNRNP70, AKT2, ZNF133, LINC01089, MTERF2,
SH3BP5-AS1, ZNF439, TSC1, PHF20L1, ZNF154, SH2B1, ZSCAN30, RPAP2, RMST, CRYGS, ZNF132, ZBED5, CLK2, THOC1, HIRA, ZNF862, ZNF33A, ZNF76, ZNF235, NCOA5, AGAP6, FAM218A, ZNF37A, C8orf44, MSANTD2,
CDK13, MCM3AP-AS1, VN1R1, PNN, MTG2, SEC24B-AS1, MFSD8, TIA1, WDR73, CAPN10-DT, PAXIP1-DT, ZNF527, SP4, ZSCAN26, MUTYH, IVD, ZNF493, ZNF721, EME2, DCAF8, ZNF542P, POLR3F, TNRC6A, NEURL4, NAA40,
TSC2, ZNF638, ZNF45, C2CD5, PPWD1, ZNF582, LUC7L2, ZNF446, RMP64, DROSHA, DGCR8, RHOT2, WDR33, TARBP1, POLI, RNF170, ZNF544, ZNF507, GTPBP10, PPP1R3E, RBM4B, YTHDC2, POGZ, ZSCAN12, MAPK8,
ZMYM6, GIGYF1, CCDC66, MIR4453HG, CCDC183-AS1, ZNF268, ZNF772, INPP5J, RING1, ZNF780B, PRPF3, ZNF32-AS1, CEP295, TRIM52, ZNF497, ZNF512B, ERMARD, PRKRIP1, LUC7L, CPSF7, SNHG20, PARP6, TSHR, ZNF528-AS1, ZNF181,
ZMAT1, KDM4B, PAN2, PPP6R3, CENATAC, ZNF674-AS1, ZNF767P, PPIL2, TAS2R14, NUP42, KLHL22, ERCC3, SRSF6, ZNF37BP, MBD6, ZNF540, ILF3, ZNF518A, MORN1, ZNF180, FAAP100, TCERG1, ZNF790-AS1, ZNF461, FASTK,
DMAP1, SRSF11, ZNF335, RCOR3, E4F1, TMEM50B, ZNF599, TRMT2A, ZBTB46, ZNF529, ZFP3, ZKSCAN7, MZF1, NDUFAF6, LRRC75B, TMEM120B, PHEX-AS1, ZNF879, ZNF827, KLHL14, ZC3H4, ZNF135, DFFB, PRTG, ZNF112,
ING5, UPF3A, LCN12, RXRB, ZNF740, FAAH, ANKRD49, LINC01508, ZNF554, ZNF14, SLC2A11, ZRANB2, SFPQ, PILRB, MKRN7P, ANGEL2, ZNF510, PRMT7, FAHD2A, EPC1, TRIM68, PPP6R2, RBAK, CDK5RAP3, PAX8,
ZNF782, LUC7L3, MED23, PRPF38B, ZNF337, ACBD6, SLC26A7, WDR59, ZGLP1, EML5, ZNF793, ZSCAN9, ARRDC1-AS1, PNISR, CLK4, USP49, ZNF517, ZNF30, AKAP8L, BRICD5, USP16, NSUN5P1, ZNF614, PLEKHH1, SPIN3,
CHTOP, FUS, NDUFA6-DT, RWDD3, SUPT7L, TPMT, GTF2IRD2, MHENCR, SALL4, SYT14, ZNF202, LINC00667, RNF139-DT, GTF2IRD2B, SMARCAD1, MTA1, UBTF, L3MBTL2, RFXAP, ZNF320, CROCCP2, ZC3H8, PRANCR, LIPG, GLCCI1

Transcription factor: ZNF75A (zinc finger protein 75A)
